Organism: Homo sapiens
Source: HGNC gene groups

Members (17):
SYT1, SYT10, SYT11, SYT12, SYT13, SYT14, SYT15, SYT16, SYT17, SYT2, SYT3, SYT4, SYT5, SYT6, SYT7, SYT8, SYT9

Gene group: Synaptotagmins (SYT)
References: PMID:11739399, PMID:20078875, PMID:32663762.
Identifier: HGNC group 765
Parent terms: subgroup of C2 domain containing
